# MEHMO syndrome

Organism: Rattus norvegicus
Source: Rat Genome Database disease ontology annotations
Evidence codes: ISO sequence orthology

A syndromic X-linked intellectual disability characterized by severe intellectual deficit, epilepsy, microcephaly, hypogenitalism and obesity with variable occurrence of growth delay and diabetes that has material basis in hemizygous mutation in the EIF2S3 gene on chromosome Xp22.

Genes annotated directly (1):
- Eif2s3 (eukaryotic translation initiation factor 2 subunit gamma): ISO from CTD; ISO from OMIM; ISO from ClinVar PMID:25741868

Identifier: DOID:0060801
Synonyms: Borck type of X-linked syndromic mental retardation; EIF2S3-RELATED CONDITION; MEHMO; mental retardation, epileptic seizures, hypogonadism and hypogenitalism, microcephaly, and obesity; MRXS20; MRXS25
Parent terms: is a syndromic X-linked intellectual disability; is a X-linked recessive disease; is a microcephaly; is a epilepsy; is a hypogonadism; is a syndrome; is a obesity
